Organism: Homo sapiens
Source: Harmonizome dataset CTD Gene-Chemical Interactions
Set type: chemical
Association: gene-chemical associations by manual literature curation
Measurement: association by literature curation

Genes (29):
ATP8A2, ATP9B, CACNA1H, COA1, DSCAML1, EBAG9, FARP1, FBXW4, GSTM1, GYPC, ICAM1, IFNG, IL10, IL13, IL22RA2, IL4, IL5, ISLR2, LCA5L, LINC01554, LRRN4, MRPL58, NAB2, NAT1, NAT2,
NMBR, SLC25A28, SPECC1, TUBA4B

Gene list: 1,6-hexamethylene diisocyanate
Link: http://ctdbase.org/detail.go?type=chem&acc=C015262
